microRNA set: superoxide-generating NAD(P)H oxidase activity (GO:0016175)
Species: Mus musculus
Database: miEAA, GO Annotations indirect mature

microRNAs (8):
mmu-miR-1199-5p, mmu-miR-1264-3p, mmu-miR-129-5p, mmu-miR-137-3p, mmu-miR-23b-3p, mmu-miR-298-5p, mmu-miR-448-3p, mmu-miR-709
